MEIS2 (Meis homeobox 2)
Homo sapiens, ChEA3 tissue library, other lower GI

Content: genes co-expressed with the factor in samples of this tissue

Co-expressed genes (300):
FOXP2, PBX3, ZFHX4, ANOS1, FAT4, PDE5A, MEST, NRK, IL1RAPL1, PRSS35, DRP2, MEOX2, SOX11, CDON, KCNT2, PTPRD, ZEB2, FZD7, FAT3, ZNF521, PCDH18, SH3GL3, PRKG1, GFRA1, MPDZ,
FBN2, FSTL1, RPL23AP33, TMEFF2, LRRN3, FBN1, ZNF804A, BNC2, LAMA4, DMD, NFU1P2, SORCS3, SLITRK1, PCDH9, SGCD, KIAA0408, PDZRN4, PDE1A, PHLDB2, HMGA2, RBMS3, STOX2, KCNH7, CNTN6, RP11-777B9.5,
KANK4, LDHAL6DP, SLIT2, RP11-648L3.1, GPC3, ZNF536, AKAP12, CTD-2265D6.2, KLHL4, RBM17P3, WDR82P2, SNRPGP12, LRRTM3, CDK6, DACT1, RP11-292B8.2, ASXL3, PKIA, NPM1P8, PLAG1, SEMA3A, RAB9B, GNG2, HNRNPA1P29, NRP2,
ASCL1, SLITRK3, SEPTIN14P12, NELL1, BNC1, RP6-60B16.1, RBM17P2, SEMA3D, RPL17P19, H2BC3, RP11-119H12.4, RTL9, MAB21L2, TRIL, SLC5A7, FIBIN, CHRM3, GPC6, PBX1, HS3ST5, PJA1, ROBO1, PTGER3, GPR63, C3orf70,
FHL1, CHRM2, GAB1, TENM3, CCND2, AC243790.1, IGFBPL1, NDUFB4P2, DNAJA1P4, CDK14, ADGRL3, COLEC12, MTRNR2L11, ATRNL1, CTB-56J15.1, RARB, PDE1C, TET1, RP11-160H12.3, MYT1, MESTP3, ITGB1BP2, ROBO2, HHIP, NCAM1,
NWD2, ACVR2A, MYLK, APC, CTNNA3, PEG10, PIEZO2, RSPO2, ANK2, LRRC17, HADHAP1, EDIL3, COLEC10, CDH19, SGO1P1, PPP1R12B, ANKRD50, CCDC88A, ADAMTSL1, CNTNAP2, RP11-21G15.1, CXXC4, HDAC1P1, FOXA1, PGM5,
NR3C1, SERBP1P6, RPS3AP42, ITGA9, MTND6P32, SCN9A, COL5A2, SCN7A, ZFTA, FSTL5, RP11-777B9.1, RP11-351O1.3, PTPRZ1, TUSC3, PRDM11, AGKP1, ADGRL2, PSMA6P1, ST6GALNAC3, ZNF462, VN1R76P, IQCJ, CNMD, SLITRK6, CNTN4,
IRF2BP2, FAM110B, PAICSP2, AC009474.1, RPS15AP3, TCF21, NECTIN3, TOX, FOXL1, ZIK1, ZNF518B, VSTM2A, ANKMY2, MAP1LC3P, KITLG, FAUP2, FRMPD4, CDH12, GNB4, TMEM200C, HS6ST2, FRMD5, IGF2BP1, MYO1B, INPP5A,
TMEM178B, ROR1, LARGE1, TNMD, FAM47A, RP11-311B14.1, TANC2, DPPA2P1, ZNF229, KLF12, CCDC136, GLYATL1P2, ATXN7L3B, PTPRK, GDNF, PTPN21, HNRNPCP6, NKD1, TP53BP2, EML1, FOXF2, BACH2, DCLK2, RAP1BP1, NXPH2,
RAB3C, CHL1, ZNF608, IGF2BP2, FAT1, RP11-381E24.4, RP11-466H18.1, ARHGAP28, FZD4, SORBS1, OGN, TEX15, ISL2, GPRASP2, RP11-491H9.3, KCNA1, TENM1, DOCK1, OVCH2, DSE, DCC, WIF1, NRXN1, C1QBPP2, SULT1E1,
MN1, MYOCD, CEP170, CNTNAP3B, OR5E1P, AP000857.2, CASK, IL1RAPL2, RP11-673D15.8, RP13-395E19.4, SOX21, LIFR, TGFBR3, MSRB3, H2BC14, MYH10, CACNA1C, MTND4LP9, FST, TMEM131L, PLS3, JCAD, TMOD2, RIMS3, NEDD4L,
MTCL1, SOX2, DRD1, EIF4B, AC011155.1, TPM1, GDF10, MAPK10, ZNF304, CDC42BPA, SLC8A1, MTHFD2P7, RP11-169K19.1, TMTC2, WNT2B, COL21A1, TMEM225, PEG3, IGDCC4, RP11-479F13.1, DMXL2, ZDBF2, INSM1, GUCY1A1, CADM2
